Gene set: PMC8857276-41598 2022 6830 MOESM3 ESM.xlsx-Up-regulated Genes-Symbol
Species: Homo sapiens
Database: Enrichr library Rummagene signatures
Study: PMC8857276
Set type: gene sets mined from supplementary tables of open-access papers
Resource: https://rummagene.com/

Labelled up (60):
- PRDM16 (PR/SET domain 16)
- BIRC3 (baculoviral IAP repeat containing 3)
- STON2 (stonin 2)
- ITK (IL2 inducible T cell kinase)
- CD28 (CD28 molecule)
- CD5L (CD5 molecule like)
- IL23R (interleukin 23 receptor)
- IGSF9B (immunoglobulin superfamily member 9B)
- CD8B (CD8 subunit beta)
- SIRPG (signal regulatory protein gamma)
- NAP1L2 (nucleosome assembly protein 1 like 2)
- SIRPB1 (signal regulatory protein beta 1)
- PLA2G2C (phospholipase A2 group IIC)
- HSD11B1 (hydroxysteroid 11-beta dehydrogenase 1)
- CHMP4C (charged multivesicular body protein 4C)
- RLN2 (relaxin 2)
- NELL2 (neural EGFL like 2)
- GCNT4 (glucosaminyl (N-acetyl) transferase 4)
- RLN1 (relaxin 1)
- EPHX2 (epoxide hydrolase 2)
- UBASH3A (ubiquitin associated and SH3 domain containing A)
- CES4A (carboxylesterase 4A)
- HOOK1 (hook microtubule tethering protein 1)
- USP44 (ubiquitin specific peptidase 44)
- PCSK5 (proprotein convertase subtilisin/kexin type 5)
- CD6 (CD6 molecule)
- CD4 (CD4 molecule)
- HPGDS (hematopoietic prostaglandin D synthase)
- CD8A (CD8 subunit alpha)
- RORC (RAR related orphan receptor C)
- SDR42E1 (short chain dehydrogenase/reductase family 42E, member 1)
- CDHR1 (cadherin related family member 1)
- MAL (mal, T cell differentiation protein (MAL blood group))
- THEM4 (thioesterase superfamily member 4)
- PRKCA (protein kinase C alpha)
- BSND (barttin CLCNK type accessory subunit beta)
- DPP4 (dipeptidyl peptidase 4)
- TMPRSS13 (transmembrane serine protease 13)
- FCRL5 (Fc receptor like 5)
- CD3G (CD3 gamma subunit of T-cell receptor complex)
- RIC3 (RIC3 acetylcholine receptor chaperone)
- THEMIS (thymocyte selection associated)
- TRPC6 (transient receptor potential cation channel subfamily C member 6)
- MAF (MAF bZIP transcription factor)
- SNX9 (sorting nexin 9)
- SELP (selectin P)
- CA6 (carbonic anhydrase 6)
- CD5 (CD5 molecule)
- TC2N (tandem C2 domains, nuclear)
- RNF157 (ring finger protein 157)
- STAT4 (signal transducer and activator of transcription 4)
- CATSPERB (catsper channel auxiliary subunit beta)
- CD8B2 (CD8B family member 2)
- TRAT1 (T cell receptor associated transmembrane adaptor 1)
- NAP1L3 (nucleosome assembly protein 1 like 3)
- ELOVL4 (ELOVL fatty acid elongase 4)
- CR2 (complement C3d receptor 2)
- FCRL3 (Fc receptor like 3)
- GPRIN3 (GPRIN family member 3)
- CD3E (CD3 epsilon subunit of T-cell receptor complex)
